Organism: Homo sapiens
Source: Harmonizome dataset CTD Gene-Chemical Interactions
Set type: chemical
Association: gene-chemical associations by manual literature curation
Measurement: association by literature curation

Genes (1748):
AARD, ABCC2, ABCC3, ABCC4, ABCC5, ABCF2, ABCG2, ABHD11, ABHD12, ABTB1, ACAD9, ACAP3, ACBD5, ACBD6, ACHE, ACLY, ACO2, ACOX1, ACTA2, ACTR1A, ACTR5, ACVR1C, ACVR2B, ADAM12, ADAMTS15,
ADAMTSL5, ADAP2, ADD3, ADGRB1, ADGRB2, ADGRG6, ADGRL2, ADH5, ADPRH, ADRA2A, ADRB3, ADSS1, AEN, AFP, AGAP2, AGO1, AGTPBP1, AHCY, AHRR, AHSA1, AK2, AKAP5, AKNA, AKTIP, ALB,
ALDH2, ALDH7A1, ALDH9A1, ALK, ALX3, AMN, AMOTL1, ANAPC5, ANGPTL6, ANKHD1, ANKRD12, ANKRD16, ANKRD27, ANKRD34A, ANKRD34B, ANKRD53, ANKS3, ANO1, ANO7, ANP32B, ANTXR2, ANXA11, AP1G1, AP1M2, AP1S3,
AP3B1, AP3M2, AP4E1, APAF1, APH1B, APPL2, ARC, ARF1, ARHGAP31, ARID1A, ARID1B, ARID3A, ARID4A, ARL10, ARL2, ARL4A, ARL6IP4, ARL8A, ARMC1, ARMCX5, ARNT2, ARPC5L, ARVCF, ASB18, ASF1B,
ASH2L, ASIC2, ASNS, ASPH, ASPNAT, ASPSCR1, ASXL1, ASXL2, ATE1, ATF2, ATF6B, ATF7IP, ATN1, ATP10A, ATP11B, ATP1A3, ATP1B1, ATP2A2, ATP5F1B, ATP5F1D, ATP6V0C, ATP6V1C2, ATP8B1, ATXN7L2, AURKB,
AXIN1, AXIN2, AZIN1, B3GNT2, B4GALNT1, B4GALNT2, B4GALNT4, BACE1, BACH2, BAG6, BAHCC1, BAHD1, BAIAP2, BAMBI, BAP1, BARHL2, BARX1, BARX2, BAZ1B, BAZ2A, BBC3, BBS4, BCAN, BCAR1, BCAR3,
BCDIN3D, BCHE, BCL11A, BCL2, BCLAF1, BCOR, BDNF, BECN1, BHLHE41, BIN1, BLOC1S5, BLTP3A, BMP4, BMP8B, BMPR2, BMS1, BNC1, BNIP1, BPHL, BRCA2, BRD3, BRD7, BRMS1, BRSK2, BTG2,
BTN1A1, BZW1, CABIN1, CACNA1A, CACNA1B, CACNA1G, CACNB2, CADPS, CADPS2, CALN1, CALY, CAMK1, CAMK2B, CAMK2N1, CAMKK1, CAMSAP1, CAMSAP2, CAMTA1, CANT1, CAPZB, CARD10, CASP7, CASP8, CASZ1, CAT,
CBLN2, CBX1, CC2D1B, CCDC106, CCDC107, CCDC124, CCDC85A, CCDC88B, CCDC88C, CCDC9, CCDC90B, CCL2, CCN1, CCN2, CCNB2, CCNL2, CCNY, CCT7, CD109, CD164, CD2BP2, CD37, CDC20, CDC34, CDC6,
CDH1, CDH22, CDH4, CDH7, CDH8, CDK2, CDK20, CDK6, CDKAL1, CDKL2, CDKN1B, CDO1, CDR2, CDX2, CDYL, CEBPA, CEBPB, CELF4, CELSR1, CELSR2, CELSR3, CEMIP2, CENPA, CENPN, CEP95,
CERKL, CERS5, CETN3, CFAP184, CFDP1, CFLAR, CGGBP1, CHAC1, CHCHD10, CHCHD4, CHCHD7, CHDH, CHEK2, CHMP2A, CHMP4B, CHRNA4, CHRNA7, CHRNB2, CHST3, CHST5, CHST8, CHSY1, CHSY3, CHURC1, CIAPIN1,
CILP2, CISD3, CITED1, CLCF1, CLDN10, CLDN6, CLIC4, CLINT1, CLIP1, CLK4, CLNS1A, CLTC, CLYBL, CMPK2, CMTM6, CNNM2, CNNM3, CNOT7, CNOT8, CNR1, CNTLN, COG1, COL27A1, COL2A1, COL8A2,
COLEC12, COMMD7, COMMD8, COMTD1, COQ9, CORO1A, CORO6, COTL1, COX10, COX6A1, COX7A2, COX8A, CPD, CPEB1, CPEB2, CPLX2, CPSF1, CRABP1, CRADD, CRAMP1, CRAT, CRBN, CREBBP, CRLF1, CRY2,
CRYZL1, CSDE1, CSE1L, CSF3, CSNK1A1, CSNK1D, CSNK2B, CSRNP2, CSTF3, CTBS, CTSC, CUL1, CUL4B, CUX1, CXADR, CYC1, CYFIP1, CYLD, CYP1A1, CYP1A2, CYP1B1, CYP26B1, CYP2E1, DACT1, DACT2,
DAPK3, DAZAP2, DBX1, DCAF11, DCAF8, DCST1, DDB1, DDIT3, DDIT4, DDIT4L, DDN, DDX20, DDX49, DDX5, DDX50, DDX55, DDX56, DECR1, DEDD, DEGS2, DENND2D, DENR, DGAT1, DGKE, DHTKD1,
DHX29, DHX33, DICER1, DIDO1, DIO3, DIRAS1, DISP2, DISP3, DKC1, DKK2, DKK3, DLGAP2, DLGAP4, DLL4, DLX1, DMPK, DMRTA2, DMRTC2, DNAAF1, DNAJB5, DNAJC1, DNAJC10, DNM2, DNMT1, DNMT3A,
DNMT3B, DNPEP, DOC2B, DOLK, DOLPP1, DPF1, DPF3, DPP10, DPP6, DRC9, DRD4, DTD1, DUS1L, DUS3L, DUSP1, DUSP26, DUSP4, DUSP9, DVL2, DYM, DYNLT2B, DYNLT4, DYRK3, E2F1, EAF2,
EBF1, EBF2, EBI3, EBPL, ECE1, ECE2, ECH1, ECHDC1, EEF1A1, EEF2K, EFHD1, EFNA1, EFNA2, EFNA3, EFNA5, EFNB2, EFR3B, EGLN3, EGR1, EGR3, EHBP1L1, EIF2AK3, EIF2B4, EIF3F, EIF3M,
EIF4E2, EIF4EBP2, EIF4G3, EIF4H, ELFN1, ELL2, EMB, EMC3, EMILIN3, ENDOD1, ENOX1, ENTPD5, EPAS1, EPC2, EPHB1, EPHB2, EPHX3, EPN2, ERCC1, ERCC6, ERGIC1, ERI1, ERN1, ERO1B, ESCO1,
ESPN, ESYT1, ETF1, ETFA, EVX1, EXOC7, EXOC8, EXOSC8, F2R, FA2H, FABP1, FABP3, FADS1, FADS2, FADS3, FAF2, FAM131C, FAR1, FARS2, FASN, FAT1, FBH1, FBLN2, FBXL21P, FBXL6,
FBXO38, FBXO42, FBXO43, FBXO9, FCMR, FECH, FEM1C, FEZF2, FGF12, FGF4, FGFR1, FHDC1, FHIP2A, FKBP3, FKBP4, FLI1, FLNB, FLRT2, FLT1, FMN2, FNBP1, FNDC3B, FOS, FOSB, FOSL1,
FOXA1, FOXA2, FOXB1, FOXC2, FOXD1, FOXD2, FOXD4, FOXE3, FOXL1, FOXO4, FOXO6, FOXP2, FOXP4, FOXQ1, FOXS1, FPGS, FPGT, FRMD4A, FRS2, FUBP3, FUT8, FUZ, FZD1, FZD7, FZD8,
FZD9, GABBR1, GABBR2, GABPB2, GABRG3, GADD45B, GADD45G, GAK, GALC, GALNT17, GALNT7, GAS2L1, GAS6, GAS7, GATA2, GATA3, GATA6, GATAD2A, GBX2, GCN1, GDAP1, GFAP, GFER, GFI1, GFM1,
GFOD1, GFOD2, GFRA4, GFUS, GGH, GGN, GHITM, GINS2, GIPC1, GJA3, GJB1, GLG1, GLIS1, GLT8D1, GLUL, GM2A, GNA14, GNB2, GNG7, GOLPH3, GPAM, GPATCH3, GPBP1L1, GPR155, GPR180,
GPR50, GPR6, GPT, GPX3, GPX4, GRB10, GRID2IP, GRIK3, GRIK4, GRIK5, GRIN1, GRIN2C, GRIN3A, GRIP1, GRK6, GRM4, GRTP1, GSE1, GSK3B, GSTM5, GTF2H5, GTF3C2, GTPBP1, GTPBP3, GXYLT1,
GYPC, H1-3, H2AX, HAP1, HAPLN2, HAPLN4, HARBI1, HCFC1, HCN4, HCRTR1, HDAC1, HDAC2, HECTD2, HELB, HELQ, HEXIM2, HEY1, HEY2, HHAT, HHATL, HHEX, HHIP, HIF1A, HIF1AN, HIF3A,
HINFP, HINT3, HIP1R, HIPK2, HK1, HK2, HLF, HLX, HMCN1, HMCN2, HMGA2, HMGN2, HNRNPA2B1, HNRNPF, HNRNPR, HOMEZ, HOXA11, HOXA3, HOXA4, HOXA7, HOXB1, HOXB2, HOXB6, HOXB8, HOXC11,
HOXC4, HOXD10, HOXD3, HOXD9, HPS1, HRK, HS3ST3A1, HS3ST6, HS6ST2, HS6ST3, HSPA12A, HSPA2, HSPA4L, HSPA5, HSPA8, HTR1B, HTR7, HYI, HYOU1, ICA1L, ICAM5, IDH2, IFNGR2, IFT57, IGF2,
IGF2BP2, IGSF21, IGSF8, IL10RA, IL12RB1, IL13RA1, IL17RB, IL1B, IL1RAPL2, IL36R, IL4I1, ILF3, IMPDH1, ING1, ING2, INO80, INPP5A, INPPL1, INSM1, INSM2, INSR, INSRR, INTS1, INTS6, IP6K1,
IPO9, IRF2BP1, IRS1, IRX2, IRX5, IRX6, ISCA1, ISL2, ISLR2, ISOC1, ISY1, ISYNA1, ITGAV, ITGB4, ITGB8, ITPKA, ITPKB, ITPKC, IWS1, JAKMIP1, JARID2, JPH1, JUND, KANK4, KAT6B,
KAZALD1, KBTBD12, KCNA2, KCNA3, KCNC1, KCNF1, KCNG1, KCNG3, KCNK10, KCNK12, KCNK13, KCNK9, KCNQ2, KCNQ3, KCNQ4, KCNS3, KCNV1, KCNV2, KCTD1, KCTD11, KCTD13, KCTD15, KCTD20, KDM1A, KDM2B,
KDM5C, KDM8, KDR, KIF1A, KIF22, KIF26A, KLC1, KLF11, KLF13, KLF15, KLF4, KLHDC3, KLHL12, KLHL26, KMT2B, KMT2C, KMT5A, KNCN, KNL1, KPNA4, KPNB1, KRI1, KRT19, KRTCAP2, L3MBTL2,
LACTB, LAD1, LAMB1, LANCL3, LARP4B, LATS2, LBX1, LEF1, LGALS1, LGR5, LHFPL4, LHX3, LHX6, LHX8, LHX9, LIFR, LIMD2, LINGO1, LLGL2, LMAN1, LMO1, LMO7, LMTK2, LMX1A, LNX2,
LONP1, LONRF3, LOXL1, LPAR1, LPP, LRBA, LRFN1, LRG1, LRRC1, LRRC15, LRRC20, LRRC24, LRRC27, LRRC4, LRRC56, LRRC8D, LRRN1, LRRN2, LRRTM1, LRTM2, LRWD1, LSM11, LSM12, LTB4R2, LTBP4,
LUC7L, LXN, LYPLAL1, LZTFL1, LZTS3, MAB21L1, MACROH2A1, MAFB, MAFF, MAGED1, MAGEE1, MAGI1, MAL, MAML1, MAN1C1, MAN2A1, MAP1S, MAP3K8, MAP6, MAP7D1, MAPK15, MAPK4, MAPK8, MAPK9, MARK1,
MARS1, MARS2, MBD2, MBNL3, MBOAT7, MCAM, MCC, MCM7, MCU, MDGA2, MDM2, ME2, MED10, MED14, MED27, MEF2A, MEIS1, MESP1, METTL27, METTL3, METTL5, METTL6, METTL9, MIB1, MIB2,
MID1IP1, MIER3, MINK1, MKX, MLF2, MLLT6, MMGT1, MMP17, MND1, MOK, MORF4L1, MPC2, MPDZ, MPP2, MPP7, MPPE1, MRE11, MREG, MRM2, MRM3, MRPL17, MRPL33, MRPL53, MRPL57, MRPL58,
MRPS18A, MRPS24, MRPS26, MRPS6, MRPS9, MSI1, MSMO1, MSX1, MTAP, MTCH1, MTHFD1, MTHFD1L, MTMR4, MTMR6, MTMR7, MXI1, MXRA7, MXRA8, MYCL, MYCN, MYH10, MYH9, MYNN, MYO1C, MYOZ1,
MZF1, N4BP2L1, NAB1, NACC2, NAE1, NANP, NANS, NAP1L1, NAPA, NBL1, NCAM1, NCOA4, NCOA5, NCOR1, NDC1, NDUFA6, NDUFS4, NECTIN3, NEDD1, NEDD4, NEFL, NEK4, NEK8, NELFA, NELFB,
NES, NEUROG2, NF1, NFATC1, NFATC2, NFATC2IP, NFE2L1, NFE2L2, NFIL3, NFKBIE, NFYC, NGEF, NGFR, NHEJ1, NHS, NHSL1, NID2, NIP7, NIPBL, NKAIN4, NKX2-1, NKX6-1, NKX6-2, NLRP6, NLRX1,
NMB, NME2, NMNAT2, NOB1, NODAL, NOG, NOVA2, NPAS1, NPAS3, NPHP1, NPHP3, NPM3, NPPC, NPTX2, NR0B2, NR1D2, NR1H2, NR2F2, NR3C1, NR3C2, NR4A2, NR5A2, NRBP1, NRBP2, NRIP1,
NRM, NSG1, NSUN7, NTNG1, NTRK3, NUAK1, NUCB2, NUCLEOLIN, NUDT19, NUP153, NXN, NXPH1, OAZ1, OBSL1, OCLN, OGDH, OGFOD2, OLIG2, OLIG3, ONECUT1, ONECUT2, ORAI1, OSBP2, OSBPL1A, OSBPL6,
OSGIN2, OSR2, OTOP1, OTP, OTUB2, OTUD5, OTX1, OTX2, P2RY2, PA2G4, PABPC1, PACC1, PAK4, PAM, PANK3, PANX1, PAQR9, PARL, PARN, PARP11, PATL1, PAWR, PAX2, PAX3, PAX6,
PAX7, PBX3, PCBP1, PCBP2, PCDH10, PCDH7, PCDHA7, PCDHAC2, PCDHGA11, PCGF1, PCNP, PCSK1N, PDCD5, PDE10A, PDE1B, PDGFA, PDGFB, PDGFC, PDIA6, PDK3, PDSS1, PDX1, PDZD4, PDZRN3, PEBP1,
PELI1, PELI3, PEMT, PEX11G, PEX12, PFDN4, PFKFB2, PGAM5, PGBD5, PGC, PGD, PGF, PGLS, PGM3, PGM5, PGPEP1, PHB2, PHC3, PHF8, PHKA1, PHLDB1, PHLDB2, PHLDB3, PHTF2, PIAS1,
PIF1, PIGA, PIGB, PIGQ, PIGW, PIGY, PIK3IP1, PIK3R3, PIM1, PIP4K2B, PITPNA, PITPNM1, PITX2, PKDREJ, PKIG, PKM, PLCD1, PLEKHH2, PLOD2, PLOD3, PLVAP, PLXNA3, PMF1, PMM2, PNPLA2,
PNPLA3, PNPLA8, PNRC1, POGZ, POLA1, POLE3, POLI, POLR2A, POLR2E, POLR3B, POLR3D, POMGNT1, POPDC3, POU2F2, POU3F1, POU4F2, PPAN, PPARA, PPARG, PPIF, PPIL4, PPM1A, PPM1D, PPP1CA, PPP1R14A,
PPP1R16B, PPP1R9B, PPP2CA, PPP2R2C, PPP2R5A, PPP2R5E, PPP4R1L, PPRC1, PRDM12, PRDM13, PRDM16, PRDX5, PREX2, PRICKLE1, PRKAG1, PRKAG2, PRKAR2A, PRKCB, PRKRIP1, PRMT1, PRMT5, PROK2, PRP4K, PRPF8, PRR15,
PRRX1, PRRX2, PRSS36, PRTN3, PSMB7, PSMC4, PSMD3, PSMG3, PTBP1, PTCH1, PTCH2, PTEN, PTF1A, PTGER3, PTGS2, PTMA, PTPN14, PTPN23, PTPRE, PTPRF, PTPRM, PTPRN, PTPRS, PTPRU, PUS10,
PUS3, PXMP2, PYGO1, QPCT, QSOX1, RAB12, RAB14, RAB28, RAB43, RAD23B, RAD51, RAMP2, RANBP2, RANBP6, RAP1GAP2, RAP2C, RAPGEF5, RARA, RASEF, RASGRP2, RASIP1, RASSF2, RASSF5, RBM14, RBM15,
RBM19, RBM6, RBMS1, RBMX, RBMX2, RBP4, RCAN1, RCC1, RCHY1, RCN2, RELA, RELT, RFX1, RFX2, RGL2, RGMB, RHEB, RHEBL1, RHOT1, RIMS4, RIN2, RIN3, RINT1, RIPK4, RIPPLY2,
RIPPLY3, RLIM, RMI1, RND2, RNF122, RNF13, RNF146, RNF207, RNF208, RNF34, RNF38, RNF4, RNF44, RNF6, RNF8, RNPEP, RO60, RORA, RORB, RPL30, RPL9, RPS15, RPS26, RPS4X, RPS6KC1,
RPS7, RRAGC, RRP1, RSF1, RSPH1, RTBDN, RTKN, RTL6, RTN4, RUFY2, RUNDC3A, RUNX1, RXRA, RYR2, S1PR3, SACS, SAFB2, SALL1, SAMD14, SAMD8, SAP30BP, SAP30L, SAR1A, SART1, SCAF11,
SCAND1, SCARB1, SCARB2, SCFD1, SCHIP1, SCN5A, SCN8A, SCRT1, SCYL1, SDCCAG8, SDF2L1, SDHB, SDK2, SEC11A, SEC23B, SELENOM, SEM1, SEMA3B, SEMA3E, SEMA5A, SEMA5B, SEMA6A, SEMA6C, SENP6, SEPHS1,
SERAC1, SERGEF, SERPINE1, SESTD1, SETD6, SETX, SFMBT2, SGK3, SGSM1, SH2B3, SH3BP5L, SH3GL2, SH3PXD2A, SH3RF3, SH3YL1, SHROOM4, SIM2, SIN3A, SIRT3, SIVA1, SIX1, SIX4, SIX5, SKI, SKOR1,
SLC12A2, SLC12A4, SLC12A5, SLC16A1, SLC16A10, SLC16A3, SLC16A8, SLC18A2, SLC19A1, SLC20A2, SLC22A5, SLC22A7, SLC25A1, SLC25A23, SLC25A25, SLC25A29, SLC25A36, SLC2A6, SLC30A9, SLC32A1, SLC35A3, SLC35B3, SLC35D1, SLC35D3, SLC35E1,
SLC35F1, SLC36A1, SLC3A2, SLC44A3, SLC45A1, SLC4A11, SLC4A2, SLC66A2, SLC6A9, SLC9A3, SLCO3A1, SLIT3, SLITRK4, SLK, SLTM, SMAD3, SMAD6, SMAD7, SMARCA2, SMO, SMPDL3A, SMURF2, SNAP29, SNAPC3, SNCB,
SNED1, SNRPB, SNRPG, SNU13, SNW1, SNX19, SNX22, SNX8, SOBP, SOCS1, SOCS2, SOCS6, SOD1, SOD2, SORBS3, SORCS2, SORCS3, SOX1, SOX11, SOX12, SOX18, SOX3, SOX4, SOX9, SP1,
SP8, SPACA6, SPAG1, SPAG4, SPAG9, SPEG, SPEN, SPG21, SPHK2, SPINT1, SPIRE2, SPOCK1, SPON1, SPR, SPRED1, SPRED2, SPSB4, SPTBN2, SRCIN1, SRD5A1, SRD5A3, SRM, SRPK1, SRRM2, SRSF1,
SRSF11, SS18L1, SSBP4, SSH2, SSR2, SSRP1, ST6GAL1, ST8SIA2, ST8SIA6, STAC2, STAT1, STC2, STK10, STK11, STK11IP, STK25, STK38L, STK39, STOX2, STRADB, STT3B, STXBP5, STYXL1, SULT4A1, SUMF1,
SUPT3H, SURF1, SURF2, SVIL, SYF2, SYN2, SYNCRIP, SYNGR1, SYP, SYPL2, SYT7, SYVN1, TACC3, TAF1, TAF1C, TAF6L, TAF9B, TAGLN2, TAOK1, TAP2, TAPBP, TAPT1, TBC1D10A, TBC1D12, TBC1D2,
TBC1D24, TBC1D5, TBC1D9, TBCB, TBCC, TBX2, TBX20, TBXT, TCEA2, TCERG1, TCF21, TCF7, TCF7L2, TEAD1, TEAD3, TEF, TENM3, TENM4, TERF2IP, TFAP2A, TFAP4, TFRC, TGFB1, TGFBR3, TGIF1,
TGIF2, THAP1, THG1L, THNSL1, THRAP3, TIAL1, TIGD5, TIMELESS, TIPIN, TIRAP, TKT, TLCD4, TLE1, TLN1, TLNRD1, TLX1, TLX2, TM2D1, TM6SF1, TMEM106C, TMEM107, TMEM11, TMEM115, TMEM121B, TMEM123,
TMEM127, TMEM134, TMEM150A, TMEM160, TMEM163, TMEM168, TMEM192, TMEM39A, TMEM63A, TMEM65, TMIE, TMPRSS2, TMUB1, TMX4, TNF, TNFAIP8, TNFRSF10B, TNFRSF19, TNFRSF25, TNIP1, TNIP2, TNRC6A, TOE1, TOMM40, TOP1,
TOR1AIP1, TPD52L1, TPM4, TPP2, TPST1, TPT1, TRA2B, TRAM2, TRHDE, TRIAP1, TRIM11, TRIM41, TRIM45, TRIM71, TRIO, TRIP12, TRMT1, TRMT2A, TRMT5, TRPC4AP, TSC22D1, TSGA10, TSHZ3, TSNAX, TSPAN14,
TSPAN17, TSPAN5, TSPYL1, TSPYL4, TSSK6, TTC21A, TTC21B, TTC22, TTC34, TTK, TUBA4A, TUBGCP3, TUBGCP5, TULP1, TUSC3, TUT4, TWF1, TWIST1, TWIST2, TXNDC9, TXNL1, TXNRD3, TYW2, U2AF2, UBA2,
UBE2A, UBE2B, UBE2E2, UBE2G1, UBE2Q1, UBE2S, UBE4B, UBFD1, UBOX5, UBR1, UBR2, UGGT2, UHRF1, UNCX, UPF1, UQCRFS1, USF2, USP10, USP21, USP3, USP38, USP43, USP53, USP8, USPL1,
UTF1, UTP15, VAMP1, VASP, VAV2, VAX1, VAX2, VDAC1, VEGFA, VEZF1, VGF, VKORC1, VMP1, VPS13A, VPS26A, VPS29, VPS33A, VPS45, VPS53, VPS8, VTI1B, VWA1, WDFY2, WDR26, WDR86,
WIPI1, WIPI2, WNK1, WNK4, WNT2B, WNT7B, WSB1, WSB2, WWTR1, XBP1, XK, XKR5, XPO7, XRN1, XRN2, YAP1, YBX2, YIPF5, YLPM1, YY1, ZBTB14, ZBTB16, ZBTB26, ZBTB34, ZC3H12B,
ZC3H8, ZCCHC13, ZCCHC3, ZDHHC21, ZDHHC5, ZEB1, ZFAND2A, ZFP1, ZFP14, ZFP36L1, ZFP36L2, ZFP62, ZFP90, ZFP91, ZFYVE16, ZHX2, ZIC1, ZIC3, ZMIZ1, ZMYM6, ZPBP, ZSCAN12, ZSWIM4

Gene set: Choline
A choline that is the parent compound of the cholines class, consisting of ethanolamine having three methyl substituents attached to the amino function. (Chemical Entities of Biological Interest Ontology, CHEBI_15354)
Link: http://ctdbase.org/detail.go?type=chem&acc=D002794
